Organism: Mus musculus
Source: Alliance of Genome Resources curated wild-type expression (part 4 of 6)
Aspect: anatomical structure
Further genes annotated only to more specific terms: 3209

Genes expressed here, continued:
- Dusp6: (TS19, RNA in situ) PMID:16602821; (TS15, RNA in situ) PMID:11960712
- Pcbp3: (TS22, RNA in situ) PMID:14681479
- Barx1: (TS20, RNA in situ) PMID:9122247; (TS19, RNA in situ) PMID:9122247; 1 more
- Frat2: (TS22, RNA in situ) PMID:14681479
- Polr2h: (TS22, RNA in situ) PMID:14681479
- Chd8: (TS20, RNA in situ) PMID:30277262; (TS22, RNA in situ) PMID:30277262
- Racgap1: (TS20, RNA in situ) PMID:11287179
- Hira: (TS19, RNA in situ) PMID:16602821
- Trip13: (TS22, RNA in situ) PMID:14681479
- Arhgap11a: (TS22, RNA in situ) PMID:14681479
- Hsp90aa1: (TS19, immunohistochemistry) PMID:12136260
- Syt5: (TS22, RNA in situ) PMID:14681479
- Btg4: (TS19, RNA in situ) PMID:16602821
- Sdhd: (TS22, RNA in situ) PMID:14681479
- Syt4 (synaptotagmin IV): (TS22, RNA in situ) PMID:14681479
- Ppp1r1a: (TS23, RNA in situ) PMID:21267068
- Pycard: (TS16, RNA in situ) PMID:11139337; (TS15, RNA in situ) PMID:11139337
- Ppih: (TS19, RNA in situ) PMID:16602821
- Grm8: (TS19, RNA in situ) PMID:16602821
- Adcy8: (TS22, RNA in situ) PMID:14681479
- Dab1: (TS22, RNA in situ) PMID:14681479; (TS19, RNA in situ) PMID:16602821
- Trappc10: (TS22, RNA in situ) PMID:14681479
- Sv2b: (TS22, RNA in situ) PMID:14681479
- Prickle1 (prickle planar cell polarity protein 1): (TS28, RNA in situ) PMID:16487141
- Ppox: (TS22, RNA in situ) PMID:14681479
- Cox4i2: (TS22, RNA in situ) PMID:14681479
- AU021063: (TS23, RNA in situ) PMID:21267068
- Pcyt1b: (TS19, RNA in situ) PMID:16602821; (TS22, RNA in situ) PMID:14681479
- Gls: (TS22, RNA in situ) PMID:14681479
- Sgk3: (TS22, RNA in situ) PMID:14681479
- Cask: (TS22, RNA in situ) PMID:14681479
- Foxl1: (TS22, RNA in situ) PMID:14681479
- Akt1: (TS19, RNA in situ) PMID:16602821
- Rspo1: (TS20, RNA in situ) PMID:22923088
- Alk: (TS17, immunohistochemistry) PMID:16458083; (TS20, RNA in situ) PMID:16458083; 10 more
- Gpr88: (TS22, RNA in situ) PMID:14681479
- Dclk1: (TS21, western) PMID:10533048; (TS16, immunohistochemistry) PMID:18231966; 5 more
- Nckipsd: (TS19, RNA in situ) PMID:16602821
- Slc5a3: (TS22, RNA in situ) PMID:14681479
- Cbx1: (TS22, RNA in situ) PMID:14681479
- Plxna3: (TS19, RNA in situ) PMID:16602821; (TS22, RNA in situ) PMID:14681479
- Hcn4: (TS16, RNA in situ) PMID:14643687
- Pds5b: (TS22, RNA in situ) PMID:14681479
- Htr1b: (TS24, RNA in situ) PMID:16824687; (TS19, RNA in situ) PMID:16602821
- Hey1: (TS17, RNA in situ) PMID:15618518; (TS16, RNA in situ) PMID:15618518
- Slc6a4: (TS19, RNA in situ) PMID:16602821
- Bambi: (TS22, RNA in situ) PMID:14681479
- Bdh1: (TS22, RNA in situ) PMID:14681479
- Asb4: (TS22, RNA in situ) PMID:14681479
- Bclaf1: (TS19, RNA in situ) PMID:16602821
- Ccdc93: (TS23, RNA in situ) PMID:21267068
- Idh2: (TS22, RNA in situ) PMID:14681479
- Psen1: (TS19, RNA in situ) PMID:16602821
- Atp7b: (TS22, RNA in situ) PMID:14681479
- Atp6v0c: (TS22, RNA in situ) PMID:14681479; (TS19, RNA in situ) PMID:16602821
- Idh3a: (TS22, RNA in situ) PMID:14681479
- C130073F10Rik: (TS23, RNA in situ) PMID:21267068
- Kremen1: (TS22, RNA in situ) PMID:14681479
- Fyn: (TS22, RNA in situ) PMID:14681479
- Krtap3-3: (TS19, RNA in situ) PMID:16602821
- Cdc6 (cell division cycle 6): (TS19, RNA in situ) PMID:16602821
- Fhl1: (TS22, RNA in situ) PMID:14681479
- Hdac5: (TS19, RNA in situ) PMID:16602821
- Zfp704: (TS19, RNA in situ) PMID:16602821
- Gap43: (TS19, RNA in situ) PMID:12106019; (TS19, immunohistochemistry) PMID:12106019; 5 more
- Gdnf: (TS19, RNA in situ) PMID:16602821
- Kpna4: (TS22, RNA in situ) PMID:14681479
- Pde1c: (TS19, RNA in situ) PMID:16602821; (TS22, RNA in situ) PMID:14681479
- Lamc1 (laminin, gamma 1): (TS19, RNA in situ) PMID:16602821; (TS22, RNA in situ) PMID:14681479
- Sox9 (SRY (sex determining region Y)-box 9): (TS17, immunohistochemistry) PMID:27616714; (TS17, RNA in situ) PMID:15618518; 4 more
- Fmo3: (TS19, RNA in situ) PMID:16602821
- Hs6st3: (TS22, RNA in situ) PMID:21951307
- Actl6a: (TS19, RNA in situ) PMID:16602821
- Pcsk1: (TS22, RNA in situ) PMID:14681479
- Tacr3: (TS22, RNA in situ) PMID:14681479
- Vamp2: (TS19, RNA in situ) PMID:16602821; (TS22, RNA in situ) PMID:14681479
- Klf13: (TS22, RNA in situ) PMID:14681479
- Sox1: (TS15, immunohistochemistry) PMID:27151576; (TS22, RNA in situ) PMID:14681479
- Sema6d: (TS22, RNA in situ) PMID:18617019; (TS22, RNA in situ) PMID:20436479; 4 more
- Ntrk2: (TS19, RNA in situ) PMID:16602821
- Foxo4: (TS19, RNA in situ) PMID:16602821
- Acot1: (TS22, RNA in situ) PMID:14681479
- Pdxp: (TS22, RNA in situ) PMID:14681479
- Pdlim3: (TS17, RNA in situ) PMID:15618518
- Rest: (TS19, RNA in situ) PMID:16602821
- Nuak1: (TS15, RNA in situ) PMID:16715502; (TS15, knock-in reporter) PMID:16715502
- Cmas: (TS22, RNA in situ) PMID:14681479
- Lsamp: (TS22, RNA in situ) PMID:14681479
- Abcb1a: (TS19, RNA in situ) PMID:16602821
- Alyref: (TS15, RNA in situ) PMID:20059953; (TS17, RNA in situ) PMID:20059953
- Pde7b: (TS22, RNA in situ) PMID:14681479; (TS19, RNA in situ) PMID:16602821
- Eed (embryonic ectoderm development): (TS19, RNA in situ) PMID:16602821
- Bptf: (TS19, RNA in situ) PMID:16602821
- Fgfr3: (TS22, RNA in situ) PMID:14681479
- Nptx1: (TS19, RNA in situ) PMID:16602821
- Chrm2: (TS19, RNA in situ) PMID:16602821
- Fstl1: (TS17, RNA in situ) PMID:19595790
- F2rl1: (TS19, RNA in situ) PMID:16602821
- Snrk: (TS19, RNA in situ) PMID:16602821
- Abca1: (TS22, RNA in situ) PMID:14681479
- Acaa2: (TS22, RNA in situ) PMID:14681479
- Yars1: (TS22, RNA in situ) PMID:14681479
- Pde4b: (TS22, RNA in situ) PMID:14681479
- Mvk: (TS22, RNA in situ) PMID:14681479
- Dap3: (TS19, RNA in situ) PMID:16602821
- Mir128-2: (TS20, RNA in situ) PMID:27471470
- Stra6: (TS19, RNA in situ) PMID:16602821
- Crabp2: (TS20, RNA in situ) PMID:1333403; (TS15, RNA in situ) PMID:8075432
- Scrt2: (TS19, RNA in situ) PMID:16602821; (TS28, RNA in situ) PMID:16773660; 1 more
- Grik2: (TS23, RNA in situ) PMID:21267068
- Tgfbr1: (TS22, RNA in situ) PMID:14681479
- Ntan1: (TS22, RNA in situ) PMID:14681479
- Pdha1: (TS22, RNA in situ) PMID:14681479
- Ifrd1: (TS20, RNA in situ) PMID:9722946
- 9630010G10Rik: (TS19, RNA in situ) PMID:16602821
- Npy5r (neuropeptide Y receptor Y5): (TS19, RNA in situ) PMID:16602821
- Foxp1: (TS28, northern) PMID:14980377
- Abcc4: (TS22, RNA in situ) PMID:14681479
- Limd2: (TS19, RNA in situ) PMID:16602821
- Gdi1: (TS20, RNA in situ) PMID:7543319
- Aldh1a3: (TS22, RNA in situ) PMID:14681479
- Dlx6: (TS17, RNA in situ) PMID:15618518; (TS17, RNA in situ) PMID:7907794; 2 more
- Cbx5: (TS22, RNA in situ) PMID:14681479; (TS19, RNA in situ) PMID:16602821
- Gm10413: (TS23, RNA in situ) PMID:21267068
- Nuf2: (TS22, RNA in situ) PMID:14681479
- Jam2: (TS22, RNA in situ) PMID:14681479
- Dtymk: (TS22, RNA in situ) PMID:14681479
- Adcy1: (TS22, RNA in situ) PMID:14681479
- Ptch2 (patched 2): (TS19, RNA in situ) PMID:16602821
- Tango2: (TS21, RNA in situ) PMID:8268909
- Pigs: (TS22, RNA in situ) PMID:14681479
- Gtf3c2: (TS22, RNA in situ) PMID:14681479
- Senp2: (TS19, RNA in situ) PMID:16602821
- Pde4dip: (TS22, RNA in situ) PMID:14681479
- Habp4: (TS19, RNA in situ) PMID:16602821
- Hsp90ab1 (heat shock protein 90 alpha (cytosolic), class B member 1): (TS15, RNA in situ) PMID:20059953; (TS17, RNA in situ) PMID:20059953; 2 more
- Guca1a: (TS19, RNA in situ) PMID:16602821
- Papola: (TS22, RNA in situ) PMID:14681479
- Als2: (TS20, knock-in reporter) PMID:15686953
- Chn1 (chimerin 1): (TS19, RNA in situ) PMID:16602821
- Slc20a1 (solute carrier family 20, member 1): (TS22, RNA in situ) PMID:14681479
- Hexb: (TS22, RNA in situ) PMID:14681479
- Arpc1b: (TS19, RNA in situ) PMID:16602821
- Ocln: (TS22, RNA in situ) PMID:14681479
- Mettl2: (TS19, RNA in situ) PMID:16602821
- Parva: (TS22, RNA in situ) PMID:14681479
- Cnot2: (TS28, western) PMID:21741365
- Wdr62: (TS19, RNA in situ) PMID:20729831; (TS15, RNA in situ) PMID:20729831
- AI606473: (TS22, RNA in situ) PMID:14681479
- Hmx2: (TS25, RNA in situ) PMID:8541222; (TS17, RNA in situ) PMID:11091080
- Sv2a: (TS22, RNA in situ) PMID:14681479
- Eif3h: (TS19, RNA in situ) PMID:16602821
- Siah1b: (TS22, RNA in situ) PMID:14681479
- Rps6ka2: (TS22, RNA in situ) PMID:14681479
- Mageh1: (TS22, RNA in situ) PMID:14681479
- Smu1: (TS19, RNA in situ) PMID:16602821
- Gab1: (TS22, RNA in situ) PMID:12819203
- Golga4: (TS22, RNA in situ) PMID:14681479
- Calcb: (TS22, RNA in situ) PMID:14681479
- Pqbp1: (TS26, immunohistochemistry) PMID:16190883; (TS23, immunohistochemistry) PMID:16190883
- S1pr2: (TS21, RNA in situ) PMID:12401212; (TS19, RNA in situ) PMID:16602821
- Rora: (TS22, RNA in situ) PMID:14681479; (TS19, RNA in situ) PMID:20436479; 1 more
- Acsl3: (TS22, RNA in situ) PMID:14681479
- Gad1: (TS23, immunohistochemistry) PMID:20549744; (TS19, RNA in situ) PMID:10931484; 2 more
- Cdh10: (TS22, RNA in situ) PMID:14681479
- Sema4f: (TS23, western) PMID:21945643; (TS28, western) PMID:21945643; 1 more
- Acad11: (TS19, RNA in situ) PMID:16602821
- Adcy5: (TS22, RNA in situ) PMID:14681479
- Prkci (protein kinase C, iota): (TS20, RNA in situ) PMID:16931174; (TS24, RNA in situ) PMID:16931174; 1 more
- Thnsl1: (TS19, RNA in situ) PMID:16602821
- Lancl1: (TS22, RNA in situ) PMID:14681479
- Suclg1: (TS22, RNA in situ) PMID:14681479
- Bbs2: (TS19, RNA in situ) PMID:16602821
- Spcs2: (TS22, RNA in situ) PMID:14681479
- Cdk17: (TS19, RNA in situ) PMID:16602821
- Slc35b4: (TS22, RNA in situ) PMID:14681479
- Ier5: (TS19, RNA in situ) PMID:16602821
- Grin2a: (TS19, RNA in situ) PMID:16602821
- Atp6v0b: (TS22, RNA in situ) PMID:14681479
- Sorl1: (TS22, RNA in situ) PMID:9510025; (TS20, RNA in situ) PMID:9510025
- Hspb7 (heat shock protein family B (small) member 7): (TS22, RNA in situ) PMID:14681479
- Cryzl1: (TS22, RNA in situ) PMID:14681479
- Gpc4: (TS17, RNA in situ) PMID:17107664
- Rai1: (TS19, RNA in situ) PMID:16602821
- Dalrd3: (TS23, RNA in situ) PMID:21267068
- Ppp1r1b (protein phosphatase 1, regulatory inhibitor subunit 1B): (TS26, immunohistochemistry) PMID:32561725; (TS22, immunohistochemistry) PMID:16691566; 2 more
- Plpp3: (TS22, RNA in situ) PMID:14681479
- Idh1: (TS22, RNA in situ) PMID:14681479
- Rbms1: (TS19, RNA in situ) PMID:16602821
- Hddc3: (TS19, RNA in situ) PMID:16602821
- Lin28a (lin-28 homolog A): (TS15, RNA in situ) PMID:20059953; (TS15, RNA in situ) PMID:18077221; 2 more
- Ephb3: (TS21, RNA in situ) PMID:8947026; (TS19, RNA in situ) PMID:16602821; 1 more
- Rab23: (TS19, RNA in situ) PMID:16602821
- Neurod1: (TS22, RNA in situ) PMID:14681479; (TS20, RNA in situ) PMID:9000438; 5 more
- Mbd3: (TS19, RNA in situ) PMID:16602821
- Rax (retina and anterior neural fold homeobox): (TS19, RNA in situ) PMID:20436479; (TS19, immunohistochemistry) PMID:27212025; 8 more
- Gm3012: (TS23, RNA in situ) PMID:21267068
- Fzd7: (TS20, RNA in situ) PMID:17582687; (TS15, RNA in situ) PMID:17582687; 3 more
- Snai1: (TS15, RNA in situ) PMID:20059953
- Usp27x: (TS19, RNA in situ) PMID:16602821
- Cemip: (TS19, RNA in situ) PMID:16602821
- Hagh: (TS22, RNA in situ) PMID:14681479
- Slc17a6 (solute carrier family 17 (sodium-dependent inorganic phosphate cotransporter), member 6): (TS15, RNA in situ) PMID:17651422; (TS23, immunohistochemistry) PMID:20549744
- Nhlrc2: (TS19, RNA in situ) PMID:16602821
- Serpinf1: (TS19, RNA in situ) PMID:16602821
- Llgl1: (TS22, RNA in situ) PMID:14681479
- Hnrnpd: (TS19, RNA in situ) PMID:16602821
- Plp1: (TS15, RNA in situ) PMID:9763477; (TS15, RNA in situ) PMID:32353175; 11 more
- Kif11: (TS22, RNA in situ) PMID:14681479
- Sgo2a: (TS22, RNA in situ) PMID:14681479
- Gnas: (TS19, RNA in situ) PMID:16602821
- Syt3: (TS22, RNA in situ) PMID:14681479
- Eef1a2: (TS19, RNA in situ) PMID:16602821
- Mthfr: (TS19, RNA in situ) PMID:16602821; (TS22, RNA in situ) PMID:14681479
- Chrnb4: (TS22, RNA in situ) PMID:14681479
- Nrp1: (TS20, immunohistochemistry) PMID:8575331; (TS19, RNA in situ) PMID:16602821; 3 more
- Tjp1: (TS21, immunohistochemistry) PMID:22121117
- Khk: (TS19, RNA in situ) PMID:16602821
- Grm1: (TS22, RNA in situ) PMID:14681479
- P3h4: (TS22, RNA in situ) PMID:14681479
- Tgfbi (transforming growth factor, beta induced): (TS19, RNA in situ) PMID:16602821
- Pmch: (TS22, RNA in situ) PMID:14681479
- Igdcc4: (TS23, RNA in situ) PMID:10708514
- Gbx2: (TS22, RNA in situ) PMID:14681479; (TS19, RNA in situ) PMID:11493561; 12 more
- Ptprz1 (protein tyrosine phosphatase receptor type Z, polypeptide 1): (TS27, immunohistochemistry) PMID:17722031; (TS22, immunohistochemistry) PMID:15283989; 3 more
- Myb: (TS19, RNA in situ) PMID:16602821; (TS22, RNA in situ) PMID:14681479
- Man2b2: (TS22, RNA in situ) PMID:14681479
- Hhex: (TS19, RNA in situ) PMID:16602821
- Pitx3: (TS23, RNA in situ) PMID:26755703; (TS22, RNA in situ) PMID:14681479; 2 more
- Dok5: (TS19, RNA in situ) PMID:16602821
- Sirt1: (TS19, RNA in situ) PMID:16602821; (TS21, immunohistochemistry) PMID:14706864; 1 more
- Adcy6: (TS19, RNA in situ) PMID:16602821; (TS22, RNA in situ) PMID:14681479
- Tuba1a: (TS24, RNA in situ) PMID:17584854
- Sema6a: (TS26, RNA in situ) PMID:9204478
- Lap3: (TS22, RNA in situ) PMID:14681479
- Abcg4 (ATP binding cassette subfamily G member 4): (TS23, RNA in situ) PMID:21267068; (TS22, RNA in situ) PMID:14681479
- Tfap2a: (TS17, RNA in situ) PMID:15618518; (TS19, RNA in situ) PMID:1989904; 3 more
- Hoxa9: (TS19, RNA in situ) PMID:16602821
- Hcrt: (TS22, RNA in situ) PMID:14681479; (TS19, RNA in situ) PMID:16602821
- Dip2b: (TS19, RNA in situ) PMID:16602821
- Dhx15: (TS17, immunohistochemistry) PMID:34654883
- Fktn: (TS19, RNA in situ) PMID:16602821
- Cdh11: (TS21, RNA in situ) PMID:8853994; (TS22, RNA in situ) PMID:14681479; 4 more
- Fnbp1: (TS23, RNA in situ) PMID:21267068
- Adgrl1 (adhesion G protein-coupled receptor L1): (TS19, RNA in situ) PMID:16602821
- Arid1b: (TS22, RNA in situ) PMID:14681479
- Map2: (TS20, immunohistochemistry) PMID:7514428; (TS19, RNA in situ) PMID:16602821; 3 more
- Mau2: (TS22, RNA in situ) PMID:14681479
- Fdft1: (TS22, RNA in situ) PMID:14681479
- Pip4k2b: (TS23, RNA in situ) PMID:21267068
- Gstm2 (glutathione S-transferase, mu 2): (TS19, RNA in situ) PMID:16602821; (TS22, RNA in situ) PMID:14681479
- Itsn2: (TS19, RNA in situ) PMID:16602821
- Srr: (TS22, RNA in situ) PMID:14681479
- Mycn: (TS19, RNA in situ) PMID:16602821; (TS17, RNA in situ) PMID:23674600; 2 more
- Vegfb: (TS19, RNA in situ) PMID:16602821
- Aldh6a1: (TS19, RNA in situ) PMID:16602821
- Brd7: (TS19, RNA in situ) PMID:16602821
- Dscc1: (TS23, RNA in situ) PMID:21267068
- Atm: (TS19, RNA in situ) PMID:16602821; (TS22, RNA in situ) PMID:14681479
- Syt6: (TS22, RNA in situ) PMID:14681479
- Foxm1: (TS22, RNA in situ) PMID:14681479; (TS19, RNA in situ) PMID:16602821
- Itsn1: (TS22, RNA in situ) PMID:14681479
- Pigk (phosphatidylinositol glycan anchor biosynthesis, class K): (TS22, RNA in situ) PMID:14681479
- Abcd3: (TS22, RNA in situ) PMID:14681479
- Ube3c: (TS22, RNA in situ) PMID:14681479
- Fzd9: (TS20, RNA in situ) PMID:31351040; (TS20, RNA in situ) PMID:17582687; 3 more
- Chd7: (TS20, RNA in situ) PMID:30277262; (TS19, RNA in situ) PMID:16602821; 1 more
- Elk4: (TS19, RNA in situ) PMID:16602821
- Ephb4: (TS24, RNA in situ) PMID:7478528
- Dpf3: (TS17, RNA in situ) PMID:15618518; (TS19, RNA in situ) PMID:16602821
- St8sia2 (ST8 alpha-N-acetyl-neuraminide alpha-2,8-sialyltransferase 2): (TS19, RNA in situ) PMID:16602821
- Pfkl: (TS22, RNA in situ) PMID:14681479
- Elmo3: (TS19, RNA in situ) PMID:16602821
- S1pr1: (TS21, RNA in situ) PMID:12401212; (TS20, RNA in situ) PMID:18924241
- Ms4a3: (TS21, immunohistochemistry) PMID:15704002; (TS23, immunohistochemistry) PMID:15704002; 1 more
- Polr1d: (TS22, RNA in situ) PMID:14681479
- Dhcr24: (TS22, RNA in situ) PMID:14681479; (TS19, RNA in situ) PMID:16602821
- Mrps16: (TS19, RNA in situ) PMID:16602821
- Lig1: (TS22, RNA in situ) PMID:14681479
- Pknox2: (TS17, immunohistochemistry) PMID:12412021
- Man1a2: (TS22, RNA in situ) PMID:14681479; (TS19, RNA in situ) PMID:16602821
- Ssh3: (TS22, RNA in situ) PMID:14531860
- Cyfip2: (TS19, RNA in situ) PMID:16602821
- Fh1: (TS22, RNA in situ) PMID:14681479
- Nova2: (TS19, RNA in situ) PMID:16602821
- Bicc1: (TS19, RNA in situ) PMID:16602821
- Pcdh9: (TS22, RNA in situ) PMID:14681479; (TS27, RNA in situ) PMID:15905963
- Setdb1: (TS19, RNA in situ) PMID:16602821
- Pfkfb2: (TS22, RNA in situ) PMID:14681479
- Htr4: (TS19, RNA in situ) PMID:16602821; (TS23, immunohistochemistry) PMID:19998416; 1 more
- Cdh13: (TS22, RNA in situ) PMID:14681479
- Dpysl4: (TS22, RNA in situ) PMID:14681479
- Pcsk1n: (TS22, RNA in situ) PMID:14681479
- Trim35: (TS17, RNA in situ) PMID:15618518
- Htt: (TS20, RNA in situ) PMID:8528205
- Dhrs3: (TS19, RNA in situ) PMID:16602821
- Dmrtb1: (TS20, RNA in situ) PMID:41630050
- Arhgap5: (TS22, RNA in situ) PMID:14681479; (TS19, RNA in situ) PMID:16602821
- Cpt2: (TS19, RNA in situ) PMID:16602821; (TS22, RNA in situ) PMID:14681479
- Hspa8: (TS20, immunohistochemistry) PMID:9122205
- Cacng6: (TS19, RNA in situ) PMID:16602821
- Nme7 (NME/NM23 family member 7): (TS22, RNA in situ) PMID:14681479
- Camk2d: (TS19, RNA in situ) PMID:16602821
- Nudt5: (TS22, RNA in situ) PMID:14681479
- Pomc: (TS20, RNA in situ) PMID:11447259; (TS17, RNA in situ) PMID:8027530; 11 more
- Meg3: (TS15, RNA in situ) PMID:9626496
- Shc4: (TS20, RNA in situ) PMID:22948967; (TS17, RNA in situ) PMID:22948967
- Slc2a3: (TS25, RNA in situ) PMID:10965149; (TS19, RNA in situ) PMID:16602821; 1 more
- Phf21b: (TS17, RNA in situ) PMID:15618518; (TS18, RNA in situ) PMID:15618518
- Cst3: (TS19, RNA in situ) PMID:16602821
- Eml6: (TS23, RNA in situ) PMID:21267068
- Ephb2: (TS19, RNA in situ) PMID:16602821; (TS16, RNA in situ) PMID:7947319; 4 more
- Zic2: (TS19, RNA in situ) PMID:20059953; (TS17, RNA in situ) PMID:20059953; 4 more
- S1pr3: (TS19, RNA in situ) PMID:16602821
- Enc1: (TS19, RNA in situ) PMID:16602821; (TS22, RNA in situ) PMID:14681479
- Apbb1: (TS22, RNA in situ) PMID:14681479
- Aldh18a1: (TS22, RNA in situ) PMID:14681479
- Plxnc1: (TS22, RNA in situ) PMID:15661641; (TS22, RNA in situ) PMID:14681479; 1 more
- Hesx1: (TS15, RNA in situ) PMID:8939602
- Galnt13: (TS22, RNA in situ) PMID:14681479
- Cds2: (TS19, RNA in situ) PMID:16602821
- Crxos (cone-rod homeobox, opposite strand): (TS19, RNA in situ) PMID:16602821
- Or8b39: (TS19, RNA in situ) PMID:16602821
- Bclaf3: (TS19, RNA in situ) PMID:16602821
- Ccl5: (TS19, RNA in situ) PMID:16602821
- Cbarp: (TS23, RNA in situ) PMID:21267068
- Gabrg1: (TS19, RNA in situ) PMID:16602821
- Cbs: (TS22, RNA in situ) PMID:14681479
- Ubr4: (TS22, RNA in situ) PMID:14681479
- Msi2: (TS19, RNA in situ) PMID:16602821
- Tub: (TS18, RNA in situ) PMID:9700199
- Slc30a10: (TS19, RNA in situ) PMID:16602821
- Ptf1a: (TS20, immunohistochemistry) PMID:20004188; (TS19, RNA in situ) PMID:16602821; 1 more
- Galnt17: (TS23, RNA in situ) PMID:21267068; (TS22, RNA in situ) PMID:14681479
- Eef1e1: (TS19, RNA in situ) PMID:16602821
- Atp6v1a: (TS22, RNA in situ) PMID:14681479
- Rmst: (TS17, RNA in situ) PMID:20062813; (TS15, RNA in situ) PMID:20062813
- Spred2 (sprouty-related EVH1 domain containing 2): (TS19, knock-in reporter) PMID:20882678
- Abcb8: (TS19, RNA in situ) PMID:16602821
- Ddr2: (TS19, RNA in situ) PMID:16602821
- Wnt10a: (TS23, northern) PMID:8875992; (TS28, northern) PMID:8875992
- Tle4: (TS22, immunohistochemistry) PMID:9572356; (TS20, immunohistochemistry) PMID:9572356
- Eva1c: (TS22, RNA in situ) PMID:14681479
- Wwtr1: (TS15, RNA in situ) PMID:20059953
- Gnpnat1: (TS22, RNA in situ) PMID:14681479
- Flt3l: (TS19, RNA in situ) PMID:16602821
- Wdr12: (TS19, RNA in situ) PMID:16602821
- Cadm1: (TS19, RNA in situ) PMID:16602821
- Dnajc16: (TS22, RNA in situ) PMID:14681479
- Zfp945: (TS19, RNA in situ) PMID:16602821
- Rflnb: (TS15, RNA in situ) PMID:15661651
- Clca3a1: (TS25, RNA in situ) PMID:19210762
- Gnai2: (TS22, RNA in situ) PMID:14681479
- Dnal4: (TS19, RNA in situ) PMID:16602821
- Nlrp3: (TS19, RNA in situ) PMID:16602821
- Trim71: (TS17, immunohistochemistry) PMID:20824311
- Gria2: (TS19, RNA in situ) PMID:16602821
- Pou6f1: (TS19, RNA in situ) PMID:16602821
- Nbr1: (TS19, RNA in situ) PMID:16602821
- Gabrb1: (TS22, RNA in situ) PMID:14681479
- Tph1: (TS19, RNA in situ) PMID:16602821
- Skor1 (SKI family transcriptional corepressor 1): (TS20, RNA in situ) PMID:17292623; (TS24, RNA in situ) PMID:17292623; 1 more
- Pla2g4e: (TS22, RNA in situ) PMID:14681479
- Lhx3: (TS19, RNA in situ) PMID:16602821; (TS17, immunohistochemistry) PMID:18351662; 1 more
- Plcb3: (TS22, RNA in situ) PMID:14681479
- Unc13b: (TS19, RNA in situ) PMID:16602821
- Atg5: (TS19, RNA in situ) PMID:16602821
- Hoxd1: (TS21, immunohistochemistry) PMID:11209945; (TS23, immunohistochemistry) PMID:11209945; 3 more
- Xlr3a: (TS27, RT-PCR) PMID:15908953; (TS23, RNA in situ) PMID:21267068; 2 more
- Lmx1b: (TS22, RNA in situ) PMID:14681479
- E2f6: (TS22, RNA in situ) PMID:14681479
- Ca11 (carbonic anhydrase 11): (TS22, RNA in situ) PMID:14681479
- Efnb2: (TS19, RNA in situ) PMID:16602821; (TS23, knock-in reporter) PMID:12971893; 1 more
- Lhx6: (TS20, RNA in situ) PMID:20436479; (TS15, RNA in situ) PMID:10393337; 6 more
- Plcxd2: (TS22, RNA in situ) PMID:14681479
- Calm3: (TS22, RNA in situ) PMID:14681479
- Diras1: (TS19, RNA in situ) PMID:16602821
- Prpf40a: (TS22, RNA in situ) PMID:14681479; (TS19, RNA in situ) PMID:16602821
- Ulk2: (TS22, RNA in situ) PMID:14681479
- Mgat3: (TS22, RNA in situ) PMID:14681479
- Slc27a1 (solute carrier family 27 (fatty acid transporter), member 1): (TS22, RNA in situ) PMID:14681479
- Mettl22: (TS19, RNA in situ) PMID:16602821
- Cnih3: (TS22, RNA in situ) PMID:14681479
- Mef2a: (TS17, immunohistochemistry) PMID:8817457
- Eif2b4: (TS19, RNA in situ) PMID:16602821
- Ccn3: (TS19, RNA in situ) PMID:16602821
- Naip1 (NLR family, apoptosis inhibitory protein 1): (TS21, RNA in situ) PMID:11930148; (TS20, RNA in situ) PMID:11930148
- Cntn3: (TS22, RNA in situ) PMID:14681479
- Pcyox1: (TS22, RNA in situ) PMID:14681479
- Ppp2cb: (TS19, RNA in situ) PMID:16602821
- Caprin1: (TS19, RNA in situ) PMID:16602821
- Disc1: (TS26, RNA in situ) PMID:14960334
- Epha7: (TS22, RNA in situ) PMID:14681479; (TS19, RNA in situ) PMID:16602821; 2 more
- Trim24 (tripartite motif-containing 24): (TS27, RNA in situ) PMID:10525195; (TS28, RNA in situ) PMID:10525195
- Dll1: (TS22, RNA in situ) PMID:14681479; (TS19, RNA in situ) PMID:16602821; 2 more
- Arx: (TS19, RNA in situ) PMID:15682394; (TS19, RNA in situ) PMID:9347917; 12 more
- Nrdc: (TS20, RNA in situ) PMID:9479496; (TS24, RNA in situ) PMID:9479496; 1 more
- Adra1d: (TS21, RT-PCR) PMID:9365205; (TS24, RT-PCR) PMID:9365205; 7 more
- Rorb: (TS22, RNA in situ) PMID:14681479; (TS23, RNA in situ) PMID:21267068
- Bdkrb2: (TS19, RNA in situ) PMID:23132855; (TS20, RNA in situ) PMID:23132855
- Fasn: (TS22, RNA in situ) PMID:14681479
- Apoe: (TS19, RNA in situ) PMID:16602821
- Jag2: (TS21, RNA in situ) PMID:19191219
- Ferd3l: (TS15, RNA in situ) PMID:12217327
- H2-Aa: (TS19, RNA in situ) PMID:16602821
- Slc22a8: (TS22, RNA in situ) PMID:14681479
- Guk1: (TS22, RNA in situ) PMID:14681479
- Hmga2 (high mobility group AT-hook 2): (TS17, RNA in situ) PMID:20059953
- Cdh4: (TS22, RNA in situ) PMID:14681479; (TS20, RNA in situ) PMID:9367432; 7 more
- Chsy1: (TS22, RNA in situ) PMID:14681479
- Gsk3a: (TS19, RNA in situ) PMID:16602821
- Arhgap32: (TS22, RNA in situ) PMID:12819203
- Fkbp7: (TS19, RNA in situ) PMID:16602821
- Srm: (TS22, RNA in situ) PMID:14681479
- Gys1: (TS22, RNA in situ) PMID:14681479
- Vdac2: (TS22, RNA in situ) PMID:14681479
- Crebzf (CREB/ATF bZIP transcription factor): (TS19, RNA in situ) PMID:16602821; (TS22, RNA in situ) PMID:14681479
- Pcp4 (Purkinje cell protein 4): (TS22, RNA in situ) PMID:12466854; (TS22, RNA in situ) PMID:12609609; 3 more
- Asic4: (TS23, RNA in situ) PMID:21267068
- Insm2: (TS19, RNA in situ) PMID:16602821
- Camk2g: (TS22, RNA in situ) PMID:14681479; (TS19, RNA in situ) PMID:16602821
- Sod1: (TS22, RNA in situ) PMID:17786570; (TS22, RNA in situ) PMID:14681479; 1 more
- Atp6v1d: (TS22, RNA in situ) PMID:14681479
- Cnnm2: (TS19, RNA in situ) PMID:16602821
- Serpinb1b (serine (or cysteine) peptidase inhibitor, clade B, member 1b): (TS23, RNA in situ) PMID:21267068
- Nova1: (TS19, RNA in situ) PMID:16602821
- Fgfrl1: (TS19, RNA in situ) PMID:16602821
- Tmem50b: (TS22, RNA in situ) PMID:14681479
- B3galt1: (TS28, northern) PMID:12633872
- Phb2: (TS22, RNA in situ) PMID:14681479
- Mtcl3: (TS22, RNA in situ) PMID:14681479
- G3bp1: (TS22, RNA in situ) PMID:14681479
- Cda: (TS22, RNA in situ) PMID:14681479
- Ceacam14: (TS19, RNA in situ) PMID:16602821
- Dtx1 (deltex 1, E3 ubiquitin ligase): (TS22, RNA in situ) PMID:14681479
- Cacng3: (TS19, RNA in situ) PMID:16602821
- Crb3 (crumbs family member 3): (TS19, RNA in situ) PMID:16602821
- Nkain3 (Na+/K+ transporting ATPase interacting 3): (TS19, RNA in situ) PMID:16602821
- Uncx: (TS21, RNA in situ) PMID:9286595; (TS22, RNA in situ) PMID:14681479; 3 more
- Aco2: (TS19, RNA in situ) PMID:16602821; (TS22, RNA in situ) PMID:14681479
- Mir23b: (TS20, RNA in situ) PMID:27471470
- Pdpn (podoplanin): (TS19, RNA in situ) PMID:16602821
- Sfrp2: (TS17, RNA in situ) PMID:35831952; (TS17, RNA in situ) PMID:11222670; 3 more
- Zic1: (TS15, RNA in situ) PMID:20059953; (TS19, RNA in situ) PMID:16602821; 3 more
- Ackr1: (TS19, RNA in situ) PMID:16602821; (TS28, RNA in situ) PMID:15226823
- Fgf10: (TS15, RNA in situ) PMID:23674600; (TS15, RNA in situ) PMID:19229337; 5 more
- Trp53: (TS19, RNA in situ) PMID:16602821
- Cd5l (CD5 antigen-like): (TS19, RNA in situ) PMID:16602821
- Sec23a: (TS19, RNA in situ) PMID:16602821
- Dvl2: (TS22, RNA in situ) PMID:18351662; (TS17, RNA in situ) PMID:18351662; 5 more
- Eci2 (enoyl-Coenzyme A delta isomerase 2): (TS22, RNA in situ) PMID:14681479
- Ache: (TS22, RNA in situ) PMID:14681479
- B3gnt2: (TS22, RNA in situ) PMID:14681479
- Dynll1 (dynein light chain LC8-type 1): (TS19, RNA in situ) PMID:16602821
- Sprr2a1: (TS19, RNA in situ) PMID:16602821
- Atp5mf: (TS19, RNA in situ) PMID:16602821
- Mir31: (TS17, RNA in situ) PMID:19100730
- Gpr101: (TS22, RNA in situ) PMID:14681479
- Jmjd6: (TS19, RNA in situ) PMID:16602821
- Prune2: (TS22, RNA in situ) PMID:14681479
- Hprt1: (TS22, RNA in situ) PMID:14681479; (TS19, RNA in situ) PMID:16602821
- Snap25: (TS27, western) PMID:37113766; (TS22, western) PMID:37113766; 6 more
- Cdh3: (TS19, RNA in situ) PMID:16602821
- Dip2a: (TS17, RNA in situ) PMID:12137943; (TS22, RNA in situ) PMID:14681479
- Bub1b (BUB1B, mitotic checkpoint serine/threonine kinase): (TS22, RNA in situ) PMID:14681479
- Dppa3: (TS19, RNA in situ) PMID:16602821
- Basp1: (TS15, RNA in situ) PMID:20059953; (TS17, RNA in situ) PMID:20059953; 1 more
- Tgtp2: (TS22, RNA in situ) PMID:14681479
- Ifit2: (TS22, RNA in situ) PMID:14681479
- Cdkn2c (cyclin dependent kinase inhibitor 2C): (TS19, RNA in situ) PMID:16602821

Structure: diencephalon
Identifier: EMAPA:16896
Parent terms: part of future forebrain; part of forebrain
Child terms with annotated genes: future neurohypophysis (41); diencephalon gland (46); 3rd ventricle (114); diencephalon floor plate (68); diencephalon lamina terminalis (31); diencephalon lateral wall (1179); diencephalon roof plate (158); epithalamus (328); hypothalamus (4120); thalamus (3846); diencephalon meninges (141); diencephalon internal capsule (3); anterior commissure (42); diencephalon marginal layer (29); diencephalon ventricular layer (788); diencephalon mantle layer (731); optic tract (23); prethalamus (169); pituitary gland (2622); zona limitans intrathalamica (36); prosomere (54); diencephalon subventricular zone (9); diencephalon vascular element (4)
